Organism: Drosophila melanogaster
Source: Gene Ontology annotations
Aspect: biological process
Evidence codes: IMP mutant phenotype

Genes annotated directly (1):
- mir-8 (mir-8 stem loop): involved in, IMP PMID:22174085

GO term: positive regulation of female pigmentation
Any process that activates or increases the frequency, rate or extent of establishment of a pattern of pigment in females.
Identifier: GO:0048091
Synonyms: up regulation of female pigmentation; up-regulation of female pigmentation; upregulation of female pigmentation
Parent terms: is a positive regulation of developmental pigmentation; is a regulation of female pigmentation; is a positive regulation of developmental process; is a positive regulation of multicellular organismal process; is a positive regulation of reproductive process
Regulates: positively regulates female pigmentation
